Transcription factor: NFYB (nuclear transcription factor Y subunit beta)
Species: Homo sapiens
Database: ChEA3 tissue library, skin
Content: genes co-expressed with the factor in samples of this tissue

Co-expressed genes (300):
TRA2A, ZFAND6, MAT2B, SMNDC1, EIF4E, SUMO1, FAM153A, C2orf69, CTD-2290C23.1, PSMD5, CA13, SPAG16, SMIM14, ZNF677, CNTD1, NDUFA5, CTD-2287O16.1, TMBIM4, CH507-9B2.9, MMD, ZFP14, RAB1A, TFAP2C, RPL23, RWDD4,
PCMTD1, NACA4P, PEX11B, MRFAP1L1, YTHDF2, CCDC152, PPP2R5E, ZC2HC1A, ZNF273, PANK1, GHITM, SUMO2, AK7, NAP1L2, GLB1L3, MYLK4, PPM1B, COIL, MEAF6, ANKRD46, HNRNPH1, STXBP3, SIAH1, NKAPD1, ZNF548,
MOB1B, GABARAPL2, USP6, SRGAP2C, C1orf56, NPY1R, CILK1, PPP6C, NPTN, MAP4K5, OARD1, TRIT1, GIPC2, CLDN8, ZNF550, RP11-569G9.7, FAM153B, VBP1, RFFL, RAB14, H3-3B, PREPL, PPP4R3A, CAPZA2, ZBTB18,
GLCCI1, PPP1R2, YTHDC1, HMGN3, RAB18, PDCD4, MYB, C5orf15, CD9, CDC37L1, NEIL2, SHLD2P1, RAB28, UBE2B, UBE2N, REST, TSPAN13, NADK2, MBTD1, IER3IP1, UBE2E2, RP1-278E11.3, RAB6A, RMI1, PHYHIPL,
ACBD3, MANSC1, TNFRSF13C, CNOT7, ACADL, GABPB2, EAF1, ETFBKMT, CDC42SE2, ID4, NACA3P, SRRM1, MKRN1, SRSF2, PRRC1, LSM14A, TMX1, GAL3ST4, RP11-35D5.4, RALA, ZRANB2, TMEM126B, ARGLU1, CARNMT1, RAB40B,
CLPX, AC005251.3, P2RY1, C11orf71, CD1A, RORB, ATF1, BTC, FAM204A, EEF1AKMT2, BORCS7, UBE2W, OTUD1, KLRA1P, CLDN16, PPIL3, RAB21, PGGT1B, CLDND1, XK, TRAPPC6B, LUZP2, H3-3A, PRIMPOL, KCTD6,
GJA1, UBE2D1, POLR2M, MBIP, LEPR, CISD2, SMIM13, L3MBTL4, ARHGEF35, ZNF829, CLINT1, RHNO1, WDSUB1, FAM76B, CD1E, C1orf52, ZBTB43, SNIP1, FAM221A, LNPK, ZNF345, RUNDC3B, GATM, TBL1XR1, TCF7L2,
TTC32, RIOX2, LRRC1, ZNF681, LRRC75A, TSNAX, AC025335.1, RABL2A, SEH1L, RAB33B, ALG13, CSNK1G3, POLI, C1orf210, STK3, TMPRSS11GP, TM2D1, RALYL, HDIP1, CHMP5, ANKRD42, MPIG6B, DENR, TMEM14A, SH3BP2,
CHPT1, HIPK1, KDM2B, SS18L1, APPBP2, AXIN2, ZNF22, FBXO3, OCLN, CCL15-CCL14, YTHDF1, MOB4, VPS36, LRIG2, GLTP, PTMA, CDX4, SLC22A3, TMEM41B, SLC71A3P, VPS26A, BCAP29, BET1, PPIG, TMEM168,
GCH1, RAMAC, KMT2E, GTF2IP1, CUL4A, IQANK1, PCDHGA8, DCPH1, MTMR11, MAPK8, PPP3CB, VAPA, USP32P1, CLCN3, RERGL, RAB2B, IKZF5, HESX1, KIF21A, ARL6IP6, ZNG1F, LDLRAD3, FANCF, GCA, SELENOT,
SPCS1, IMPACT, PCDHB4, ZNF772, ABHD18, BKGD, RPL31P11, TCERG1, CNTNAP3B, SRP9, BLOC1S2, ZNF599, LAPTM4A, SEPTIN7, RP5-1000K24.2, TUSC1, EIF3E, ARF6, SNAP23, ARID4B, SUDS3, SLC15A1, GTF2IRD1P1, RWDD3, AC002310.17,
AL928654.7, AADACL2, SLC22A5, MTHFD2L, PCNP, CPEB3, WBP2NL, TSN, PAQR3, CTDSPL2, OR7E28P, YTHDC2, COX20, HEY2, DZANK1, AP3S1, AIMP1, ARHGAP12, OSTN, CBR4, ZBTB25, CFAP68, CCDC43, RP4-635E18.9, RNF149
